GO term: carbohydrate phosphorylation
Species: Drosophila melanogaster
Database: Gene Ontology annotations
Description: The process of introducing a phosphate group into a carbohydrate, any organic compound based on the general formula Cx(H2O)y.
Identifier: GO:0046835
Parent terms: is a carbohydrate metabolic process; is a phosphorylation
Aspect: biological process
Evidence codes: IEA electronic annotation; ISS sequence or structural similarity

Genes annotated directly (3):
- CG13369 (uncharacterized protein): involved in, IEA
- CG17010 (uncharacterized protein): involved in, IEA
- Galk (Galactokinase): involved in, IEA

Genes annotated directly: involved in, ISS (7):
CG12289, CG3534, CG3544, CG7328, CG7551, Nagk, Pfrx
